GO term: GDF15-GFRAL signaling pathway
Species: Canis lupus familiaris
Database: Gene Ontology annotations
Description: The series of molecular signals initiated by GDF15 binding to GFRAL coreceptor, triggering RET autophosphorylation and activation, in response to stress.
Identifier: GO:0160144
Parent terms: is a cellular response to stress; is a glial cell-derived neurotrophic factor receptor signaling pathway
Aspect: biological process
Evidence codes: IBA biological aspect of ancestor; IEA electronic annotation

Genes annotated directly (2):
- GFRAL (GDNF family receptor alpha like): involved in, IEA
- GDF15 (growth differentiation factor 15): involved in, IBA; IEA
